Organism: Homo sapiens
Source: miEAA, GO Annotations mature

microRNAs (4):
- hsa-miR-185-3p
- hsa-miR-185-5p
- hsa-miR-27a-3p
- hsa-miR-92b-3p

microRNA set: negative regulation of low-density lipoprotein receptor activity (GO:1905598)
